Set: fission
Organism: Homo sapiens
Source: Harmonizome dataset GeneRIF Biological Term Annotations
Set type: biological term
Association: gene-biological term associations from literature-supported statements describing functions of genes
Measurement: association by literature curation

Genes (73):
- ACADS (acyl-CoA dehydrogenase short chain)
- AKR1C1 (aldo-keto reductase family 1 member C1)
- ANXA6 (annexin A6)
- APP (amyloid beta precursor protein)
- ATG9A (autophagy related 9A)
- BAK1 (BCL2 antagonist/killer 1)
- BAX (BCL2 associated X, apoptosis regulator)
- BCAP31 (B cell receptor associated protein 31)
- BCL2 (BCL2 apoptosis regulator)
- BIN1 (bridging integrator 1)
- BIN3 (bridging integrator 3)
- BNIP1 (BCL2 interacting protein 1)
- BUB1 (BUB1 mitotic checkpoint serine/threonine kinase)
- CASP8 (caspase 8)
- CDC25C (cell division cycle 25C)
- CDH3 (cadherin 3)
- CTBP1 (C-terminal binding protein 1)
- CTBP2 (C-terminal binding protein 2)
- CYP11B2 (cytochrome P450 family 11 subfamily B member 2)
- CYP2D6 (cytochrome P450 family 2 subfamily D member 6 (gene/pseudogene))
- DISC1 (DISC1 scaffold protein)
- DNM1 (dynamin 1)
- DNM1L (dynamin 1L)
- EEF2 (eukaryotic translation elongation factor 2)
- FIS1 (fission, mitochondrial 1)
- GDAP1 (ganglioside induced differentiation associated protein 1)
- GEN1 (GEN1 structure-specific endonuclease)
- GNB1 (G protein subunit beta 1)
- GNG2 (G protein subunit gamma 2)
- HASPIN (histone H3 associated protein kinase)
- HMGB1 (high mobility group box 1)
- HTT (huntingtin)
- INF2 (inverted formin 2)
- IRGM (immunity related GTPase M)
- IST1 (IST1 factor associated with ESCRT-III)
- ITSN1 (intersectin 1)
- LGALS1 (galectin 1)
- LYST (lysosomal trafficking regulator)
- MAPT (microtubule associated protein tau)
- MARCHF5 (membrane associated ring-CH-type finger 5)
- MFF (mitochondrial fission factor)
- MFN1 (mitofusin 1)
- MFN2 (mitofusin 2)
- MIEF1 (mitochondrial elongation factor 1)
- MIEF2 (mitochondrial elongation factor 2)
- MIR27A (microRNA 27a)
- MTOR (mechanistic target of rapamycin kinase)
- MUS81 (MUS81 structure-specific endonuclease subunit)
- MUTYH (mutY DNA glycosylase)
- MYOF (myoferlin)
- NBN (nibrin)
- OPA3 (outer mitochondrial membrane lipid metabolism regulator OPA3)
- PACSIN2 (protein kinase C and casein kinase substrate in neurons 2)
- PAK1 (p21 (RAC1) activated kinase 1)
- PCNA (proliferating cell nuclear antigen)
- PINK1 (PTEN induced kinase 1)
- PLCB3 (phospholipase C beta 3)
- PPP2R2B (protein phosphatase 2 regulatory subunit Bbeta)
- PRKCH (protein kinase C eta)
- PRKD1 (protein kinase D1)
- PRKN (parkin RBR E3 ubiquitin protein ligase)
- RAB32 (RAB32, member RAS oncogene family)
- RAB6A (RAB6A, member RAS oncogene family)
- RAD51 (RAD51 recombinase)
- RALA (RAS like proto-oncogene A)
- RALBP1 (ralA binding protein 1)
- SH3GLB1 (SH3 domain containing GRB2 like, endophilin B1)
- SNX9 (sorting nexin 9)
- SPAST (spastin)
- TIMM8A (translocase of inner mitochondrial membrane 8A)
- VPS4A (vacuolar protein sorting 4 homolog A)
- VPS4B (vacuolar protein sorting 4 homolog B)
- YWHAG (tyrosine 3-monooxygenase/tryptophan 5-monooxygenase activation protein gamma)
